# NONMMUG043407

Organism: Mus musculus
Source: miEAA, NPInter mature

microRNAs (81):
mmu-miR-7239-3p mmu-miR-362-5p mmu-miR-495-3p mmu-miR-485-5p mmu-miR-301a-3p mmu-miR-3064-5p mmu-miR-668-3p mmu-miR-6901-5p mmu-miR-34b-5p mmu-miR-1197-3p mmu-miR-295-3p mmu-miR-449a-5p mmu-miR-6413 mmu-miR-182-5p mmu-miR-429-3p mmu-miR-367-3p mmu-miR-882 mmu-miR-6389 mmu-miR-130b-3p mmu-miR-302d-3p mmu-miR-682 mmu-miR-98-5p mmu-miR-294-3p mmu-miR-721 mmu-miR-185-5p
mmu-miR-449b mmu-miR-1192 mmu-miR-181d-5p mmu-miR-92b-3p mmu-miR-6341 mmu-miR-449c-5p mmu-miR-92a-3p mmu-miR-876-5p mmu-miR-154-5p mmu-miR-32-5p mmu-miR-302b-3p mmu-miR-3085-3p mmu-miR-33-5p mmu-miR-138-5p mmu-miR-34c-5p mmu-miR-181b-5p mmu-miR-329-3p mmu-miR-140-5p mmu-miR-370-3p mmu-miR-96-5p mmu-miR-29c-3p mmu-miR-103-3p mmu-miR-330-5p mmu-miR-497a-5p mmu-miR-3473a
mmu-miR-199b-5p mmu-miR-181c-5p mmu-miR-335-5p mmu-miR-1193-3p mmu-miR-326-3p mmu-miR-107-3p mmu-miR-29b-3p mmu-miR-338-3p mmu-miR-196b-5p mmu-miR-200c-3p mmu-miR-143-3p mmu-miR-361-5p mmu-miR-291a-3p mmu-miR-149-5p mmu-miR-363-3p mmu-miR-199a-5p mmu-miR-1962 mmu-miR-331-3p mmu-miR-301b-3p mmu-miR-183-5p mmu-miR-6382 mmu-miR-155-5p mmu-miR-760-3p mmu-miR-302c-3p mmu-miR-181a-5p
mmu-miR-708-5p mmu-miR-25-3p mmu-miR-7b-5p mmu-miR-186-5p mmu-miR-196a-5p mmu-miR-320-3p
